Therapeutic Target Database, patented-recorded target

Drugs by highest clinical status
Patented: PMID29671355-Compound-45a (inhibitor); PMID29671355-Compound-23 (inhibitor); PMID29671355-Compound-67 (inhibitor); PMID29671355-Compound-31 (inhibitor); PMID29671355-Compound-62 (inhibitor); PMID29671355-Compound-43 (inhibitor); PMID29671355-Compound-25 (inhibitor)
Investigative: TMP269 (inhibitor)

Function: Gives a tag for epigenetic repression and plays an important role in transcriptional regulation, cell cycle progression and developmental events. Histone deacetylases act via the formation of large multiprotein complexes. Involved in muscle maturation by repressing transcription of myocyte enhancer MEF2C. During muscle differentiation, it shuttles into the cytoplasm, allowing the expression of myocyte enhancer factors. Involved in the MTA1-mediated epigenetic regulation of ESR1 expression in breast cancer. Responsible for the deacetylation of lysine residues on the N-terminal part of the core histones (H2A, H2B, H3 and H4).
EC number: EC 3.5.1.98
Class: Carbon-nitrogen hydrolase
Synonyms: KIAA0600; HD5; Antigen NY-CO-9
Gene: HDAC5
Target: Histone deacetylase 5 (HDAC5)
